# 20369051-Table1

Organism: Homo sapiens
Source: Harmonizome dataset GeneSigDB Published Gene Signatures
Set type: PubMedID
Association: gene-PubMedID associations by PubMedID of publication reporting gene signature
Measurement: association by data aggregation

Genes (9):
- CXCR4 (C-X-C motif chemokine receptor 4)
- IGF2R (insulin like growth factor 2 receptor)
- IGFBP3 (insulin like growth factor binding protein 3)
- MARCKS (myristoylated alanine rich protein kinase C substrate)
- PIP5K1A (phosphatidylinositol-4-phosphate 5-kinase type 1 alpha)
- PTEN (phosphatase and tensin homolog)
- RAC1 (Rac family small GTPase 1)
- RASGRP2 (RAS guanyl releasing protein 2)
- RHOB (ras homolog family member B)

Study: PMID:20369051
Link: http://genesigdb.org/genesigdb/signaturedetail.jsp?signatureId=20369051-Table1
